non-collagenous component of basement membrane
Sus scrofa, Gene Ontology annotations

The non-collagenous compartment of the solid phase in basement membrane ECM, including glycoproteins like laminins or nidogens.

Identifier: GO:0140144
Parent terms: is a external encapsulating structure; part of solid phase of basement membrane
Child terms with annotated genes: laminin network (14)
Aspect: cellular component
Evidence codes: IEA electronic annotation

Genes annotated directly (2):
- NELL1 (neural EGFL like 1): located in, IEA
- FRAS1 (Fraser extracellular matrix complex subunit 1): located in, IEA

Further genes annotated to more specific terms (14):
LAMA1, LAMA2, LAMA3, LAMA4, LAMA5, LAMB1, LAMB2, LAMB3, LAMB4, LAMC1, LAMC2, LAMC3, MEGF9, NTN4
